Edg-2 lysophosphatidic acid receptor binding
Sus scrofa, Gene Ontology annotations

Binding to an Edg-2 lysophosphatidic acid receptor.

Identifier: GO:0031755
Synonyms: LPA1 receptor binding
Parent terms: is a endothelial differentiation G protein-coupled receptor binding
Aspect: molecular function
Evidence codes: IEA electronic annotation

Genes annotated directly (2):
- RALA (RAS like proto-oncogene A): enables, IEA
- GRK2 (G protein-coupled receptor kinase 2): enables, IEA
